GO term: positive regulation of microvillus assembly
Species: Macaca mulatta
Database: Gene Ontology annotations
Description: Any process that activates or increases the frequency, rate or extent of microvillus assembly.
Identifier: GO:1903698
Synonyms: up regulation of microvillus assembly; up-regulation of microvillus assembly; upregulation of microvillus assembly
Parent terms: is a regulation of microvillus assembly; is a positive regulation of plasma membrane bounded cell projection assembly
Regulates: positively regulates microvillus assembly
Aspect: biological process
Evidence codes: IEA electronic annotation

Genes annotated directly: involved in, IEA (4):
TNIK RAP2A RAPGEF6 RAPGEF2
